nuclear DNA-directed RNA polymerase complex
Xenopus laevis, Gene Ontology annotations

A protein complex, located in the nucleus, that possesses DNA-directed RNA polymerase activity.

Identifier: GO:0055029
Parent terms: is a DNA-directed RNA polymerase complex; is a nuclear protein-containing complex; part of nucleoplasm
Child terms with annotated genes: alpha DNA polymerase:primase complex (3); RNA polymerase II, core complex (11); RNA polymerase II, holoenzyme (47)
Aspect: cellular component
Evidence codes: IEA electronic annotation

Genes annotated directly (1):
- polr2g.S (polymerase (RNA) II (DNA directed) polypeptide G S homeolog): part of, IEA

Further genes annotated to more specific terms (50):
- ccnh.L (cyclin H L homeolog)
- cdc73.L (cell division cycle 73 L homeolog)
- cdc73.S (cell division cycle 73 S homeolog)
- cdk7.L (cyclin-dependent kinase 7 L homeolog)
- ctr9.S (CTR9 homolog, Paf1/RNA polymerase II complex component S homeolog)
- gtf2a1.L (general transcription factor IIA 1 L homeolog)
- gtf2a1.S (general transcription factor IIA 1 S homeolog)
- gtf2a1l.L (general transcription factor IIA 1-like L homeolog)
- gtf2a2.L (general transcription factor IIA 2 L homeolog)
- gtf2a2.S (general transcription factor IIA 2 S homeolog)
- gtf2e2.L (general transcription factor IIE subunit 2 L homeolog)
- gtf2f2.L (general transcription factor IIF subunit 2 L homeolog)
- gtf2f2.S (general transcription factor IIF subunit 2 S homeolog)
- gtf2h2.S (general transcription factor IIH subunit 2 S homeolog)
- gtf2h3.L (general transcription factor IIH subunit 3 L homeolog)
- leo1.L (LEO1 homolog, Paf1/RNA polymerase II complex component L homeolog)
- leo1.S (LEO1 homolog, Paf1/RNA polymerase II complex component S homeolog)
- mnat1.L (MNAT1, CDK activating kinase assembly factor L homeolog)
- paf1.L (PAF1 homolog, Paf1/RNA polymerase II complex component L homeolog)
- pola1.S (polymerase (DNA directed), alpha 1, catalytic subunit S homeolog)
- polr2d.L (polymerase (RNA) II (DNA directed) polypeptide D L homeolog)
- polr2e.L (polymerase (RNA) II (DNA directed) polypeptide E, 25kDa L homeolog)
- polr2f.L (polymerase (RNA) II subunit F L homeolog)
- polr2f.S (polymerase (RNA) II subunit F S homeolog)
- polr2h.L (polymerase (RNA) II subunit H L homeolog)
- polr2h.S (polymerase (RNA) II subunit H S homeolog)
- polr2i.L (polymerase (RNA) II subunit I L homeolog)
- polr2i.S (polymerase (RNA) II subunit I S homeolog)
- polr2j.L (polymerase (RNA) II (DNA directed) polypeptide J, 13.3kDa L homeolog)
- polr2l.L (RNA polymerase II, I and III subunit L gene 1 L homeolog)
- polr2l.S (RNA polymerase II, I and III subunit L gene 1 S homeolog)
- prim1.S (DNA primase subunit 1 S homeolog)
- prim2.S (DNA primase subunit 2 S homeolog)
- rtf1.L (RTF1 homolog, Paf1/RNA polymerase II complex component L homeolog)
- skic8.L (SKI8 subunit of superkiller complex L homeolog)
- skic8.S (SKI8 subunit of superkiller complex S homeolog)
- taf1.L (TATA-box binding protein associated factor 1 L homeolog)
- taf11.S (TATA-box binding protein associated factor 11 S homeolog)
- taf12.L (TATA-box binding protein associated factor 12 L homeolog)
- taf12.S (TATA-box binding protein associated factor 12 S homeolog)
- taf2.L (TATA-box binding protein associated factor 2 L homeolog)
- taf2.S (TATA-box binding protein associated factor 2 S homeolog)
- taf4.L (TATA-box binding protein associated factor 4 L homeolog)
- taf4.S (TATA-box binding protein associated factor 4 S homeolog)
- taf4b.S (TATA-box binding protein associated factor 4b S homeolog)
- taf6.L (TATA-box binding protein associated factor 6 L homeolog)
- taf6l.S (TATA-box binding protein associated factor 6 like S homeolog)
- taf7L.L (TATA-box binding protein associated factor 7 like L homeolog)
- taf8.S (TATA-box binding protein associated factor 8 S homeolog)
- tbp.L (TATA-box binding protein L homeolog)
